CTD Gene-Chemical Interactions
Organism: Homo sapiens
Source: Harmonizome
Chemical-gene interactions curated from literature

Acetamides: AVPR1B, AVPR2, GGPS1, SLC10A1
  Compounds with the general formula RNHC(=O)CH3. (Chemical Entities of Biological Interest Ontology, CHEBI_22160)
SD-208: VIM
Tocotrienols: ACHE, ALPL, CAT
decan-4-olide: CYP1A2, PON1
Spider Venoms: ASIC1, KCND1
Thiamylal: KRAS, MAPK1, MAPK3, RAC1
  A member of the class of barbiturates that is 2-thioxodihydropyrimidine-4,6(1H,5H)-dione substituted by a pentan-2-yl and prop-2-en-1-yl group at position 5. (Chemical Entities of Biological Interest Ontology, CHEBI_9536)
Pyrazinamide: GSTT1, PPARA, SLC22A12
palomid 529: PTEN
Hexoses: SLC2A1, SLC2A4
Zimeldine: KCNH2
butamifos: NR1I2
  A C-nitro compound that has formula C13H21N2O4PS. (Chemical Entities of Biological Interest Ontology, CHEBI_3232)
1,7-phenanthroline: AHR, AKR1C1, CYP1A1, CYP1A2, POU5F1, UGT1A6
  A phenanthroline that has formula C12H8N2. (Chemical Entities of Biological Interest Ontology, CHEBI_36418)
kamebakaurin: BCL2A1, BIRC2, BIRC3, CASP8, NFKB1, TNF
methylhistaprodifen: HRH1, NTF3
aclacinomycins: NR3C1
  An anthracycline antibiotic that is produced by Streptomyces galilaeus and also exhibits antineoplastic activity. (Chemical Entities of Biological Interest Ontology, CHEBI_79176)
benzyl selenocyanate: CYP1A1, CYP1A2, CYP1B1, CYP2A13, CYP2A6
2-tolidine: NAT1
tecastemizole: FCER1A, HEXB, ICAM1, IL1B, KCNH2, VCAM1
Organophosphates: ACHE, BCHE, GSR, PNPLA6, PON1, PPARG
microcystin: CAT, MYL9, SLCO1B1, SLCO1B3, TNNI3
  A family of cyclic heptapeptide hepatotoxins produced by a number of cyanobacteria, the most notable of which is Microcystis, from which the name of the family is derived. Microcystins consist of a heptapeptide macrocycle made up of five non-protein amino acids and two protein amino acids. (Chemical Entities of Biological Interest Ontology, CHEBI_48041)
propaphos: NR1I2
  A dialkyl aryl phosphate that has formula C13H21O4PS. (Chemical Entities of Biological Interest Ontology, CHEBI_38858)
torbafylline: TNF
LL Z1640-2: JUN, MAPK1, MAPK3, MAPK8, MAPK9
Cefmetazole: ABCC4
azidopine: ABCB1
  A benzamide that has formula C27H26F3N5O5. (Chemical Entities of Biological Interest Ontology, CHEBI_2952)
ubiquinone 9: KCNJ6
  An ubiquinone that has formula C54H82O4. (Chemical Entities of Biological Interest Ontology, CHEBI_18160)
camostat: TNF
gabazine: GABRA1, GABRB2, GABRG2
4-benzoylpyridine: CBR1
anhydrotetrodotoxin: SCN8A
